Clara cell, Lung, Lung Cancer
Mus musculus, CellMarker 2.0

Cell Ontology: CL:0000158
Papers: Immunohistochemical characterization of urethane-induced lung tumors in CB6F1-Tg rasH2 mice. Journal of toxicologic pathology 2017 (PMID 28458456)
Tissue: Lung
Condition: Lung Cancer

Marker genes (1):
- Scgb1a1 (secretoglobin, family 1A, member 1): reported as CC10; experiment (PMID 28458456)
